# negative regulation of protein depolymerization (GO:1901880)

Organism: Drosophila melanogaster
Source: FlyEnrichr library GO Biological Process 2018
Set type: genes annotated to a Gene Ontology biological process

Genes (10):
alpha-Spec, Apc, Apc2, beta-Spec, Cep135, dar1, Patronin, shot, tacc, Vhl
